# hnf4a

Organism: Homo sapiens
Source: Harmonizome dataset GeneRIF Biological Term Annotations
Set type: biological term
Association: gene-biological term associations from literature-supported statements describing functions of genes
Measurement: association by literature curation

hepatocyte nuclear factor 4, alpha. The protein encoded by this gene is a nuclear transcription factor which binds DNA as a homodimer. The encoded protein controls the expression of several genes, including hepatocyte nuclear factor 1 alpha, a transcription factor which regulates the expression of several hepatic genes. This gene may play a role in development of the liver, kidney, and intestines. Mutations in this gene have been associated with monogenic autosomal dominant non-insulin-dependent diabetes mellitus type I. Alternative splicing of this gene results in multiple transcript variants encoding several different isoforms. [provided by RefSeq, Apr 2012] (NCBI Entrez Gene Database, 3172)

Genes (26):
- MAPK8 (mitogen-activated protein kinase 8)
- DGAT1 (diacylglycerol O-acyltransferase 1)
- CYP2D6 (cytochrome P450 family 2 subfamily D member 6 (gene/pseudogene))
- MIR34C (microRNA 34c)
- PPARGC1A (PPARG coactivator 1 alpha)
- F7 (coagulation factor VII)
- WFS1 (wolframin ER transmembrane glycoprotein)
- ABCC8 (ATP binding cassette subfamily C member 8)
- HADH (hydroxyacyl-CoA dehydrogenase)
- ABCG5 (ATP binding cassette subfamily G member 5)
- REG1A (regenerating family member 1 alpha)
- ABCG8 (ATP binding cassette subfamily G member 8)
- CYP7A1 (cytochrome P450 family 7 subfamily A member 1)
- FOXO1 (forkhead box O1)
- MIR34A (microRNA 34a)
- MIR21 (microRNA 21)
- HNF1A (HNF1 homeobox A)
- HNF1B (HNF1 homeobox B)
- MAP2K2 (mitogen-activated protein kinase kinase 2)
- PPARG (peroxisome proliferator activated receptor gamma)
- GCK (glucokinase)
- MAP2K1 (mitogen-activated protein kinase kinase 1)
- SHBG (sex hormone binding globulin)
- HNF4A (hepatocyte nuclear factor 4 alpha)
- CRP (C-reactive protein)
- MIR449A (microRNA 449a)
